rRNA (adenine-N6,N6-)-dimethyltransferase activity
Canis lupus familiaris, Gene Ontology annotations

Catalysis of the dimethylation of two adjacent adenine residues in a rRNA, using S-adenosyl-L-methionine as a methyl donor.

Identifier: GO:0000179
Synonyms: 18S rRNA dimethylase activity; dimethyladenosine transferase activity; S-adenosylmethionine-6-N', N'-adenosyl(rRNA) dimethyltransferase activity
Parent terms: is a N-methyltransferase activity; is a rRNA (adenine) methyltransferase activity
Child terms with annotated genes: 18S rRNA (adenine(1779)-N(6)/adenine(1780)-N(6))-dimethyltransferase activity (2)
Aspect: molecular function
Evidence codes: IBA biological aspect of ancestor; IEA electronic annotation

Genes annotated directly (5):
- TFB2M (transcription factor B2, mitochondrial): enables, IEA
- DIMT1 (DIM1 rRNA methyltransferase and ribosome maturation factor): enables, IEA; IBA
- TFB1M (transcription factor B1, mitochondrial): enables, IEA; IBA
- LOC478072 (probable dimethyladenosine transferase): enables, IEA; IBA
- METTL25B (methyltransferase like 25B): enables, IEA
